Organism: Homo sapiens
Source: Harmonizome dataset HMDB Metabolites of Enzymes
Set type: metabolite
Association: protein-metabolite associations by manual literature curation
Measurement: association by literature curation

Genes (34):
APOA1, APOA4, APOA5, APOB, APOC3, APOE, CD36, CEL, CES1, CETP, CPT1A, CPT1B, CPT2, DGAT1, DGAT2, LIPA, LIPC, LIPE, LIPF, LIPG, LPL, MGLL, MOGAT1, MOGAT2, MOGAT3,
MTTP, P4HB, PLB1, PNLIP, PNLIPRP1, PNLIPRP2, PNPLA3, PNPLA4, SLC27A1

Gene set: TG(24:1(15Z)/20:2n6/22:6(4Z,7Z,10Z,13Z,16Z,19Z))
Link: http://www.hmdb.ca/metabolites/HMDB52203
